Organism: Danio rerio
Source: ZFIN single-gene phenotypes, by affected structure or process
Aspect: biological process

Genes whose perturbation gives this phenotype (4):
- b3gat3 (beta-1,3-glucuronyltransferase 3 (glucuronosyltransferase I)): (process quality) b3gat3<hi307Tg/hi307Tg>; y1Tg ZDB-PUB-120809-5; (decreased occurrence) b3gat3<hi307Tg/hi307Tg>; y1Tg ZDB-PUB-120809-5
- chsy1: (decreased occurrence) WT + MO1-chsy1 + MO3-chsy1 ZDB-PUB-120809-5
- extl3 (exostosin like glycosyltransferase 3): (increased occurrence) extl3<tm70g/tm70g>; y1Tg ZDB-PUB-120809-5
- uxs1 (UDP-glucuronate decarboxylase 1): (process quality) uxs1<hi954Tg/hi954Tg>; y1Tg ZDB-PUB-120809-5; (decreased occurrence) uxs1<hi954Tg/hi954Tg>; y1Tg ZDB-PUB-120809-5

Phenotype: chondroitin sulfate proteoglycan biosynthetic process
The chemical reactions and pathways resulting in the formation of chondroitin sulfate proteoglycans, which consist of a core protein linked to a chondroitin sulfate glycosaminoglycan. The chondroitin sulfate chain is composed of the repeating disaccharide unit beta-(1,4)-D-glucuronic acid-beta-(1,3)-N-acetyl-D-galactosamine, the latter of which can be O-sulfated. Chondroitin sulfate chains are covalently linked to serine/threonine residues (O-linked) of the core protein via a tetrasaccharide linker sequence (xylose-galactose-galactose-glucuronate).
Identifier: GO:0050650
Synonyms: chondroitin sulfate proteoglycan anabolism; chondroitin sulfate proteoglycan biosynthesis; chondroitin sulfate proteoglycan formation; chondroitin sulfate proteoglycan synthesis; chondroitin sulphate proteoglycan biosynthesis; chondroitin sulphate proteoglycan biosynthetic process
Parent terms: is a proteoglycan biosynthetic process; is a chondroitin sulfate proteoglycan metabolic process; is a protein O-linked glycosylation via xylose
